Organism: Homo sapiens
Source: Enrichr library DSigDB
Set type: genes related to a drug: targets, kinase assay hits, perturbation signatures and literature links
Resource: http://tanlab.ucdenver.edu/DSigDB/DSigDBv1.0/

Genes (14):
- ABCB1 (ATP binding cassette subfamily B member 1)
- CDK1 (cyclin dependent kinase 1)
- CFL1 (cofilin 1)
- DRD2 (dopamine receptor D2)
- DRD3 (dopamine receptor D3)
- ESR1 (estrogen receptor 1)
- ESR2 (estrogen receptor 2)
- HRH1 (histamine receptor H1)
- JUN (Jun proto-oncogene, AP-1 transcription factor subunit)
- KCNH2 (potassium voltage-gated channel subfamily H member 2)
- MAP4K2 (mitogen-activated protein kinase kinase kinase kinase 2)
- NFE2L2 (NFE2 like bZIP transcription factor 2)
- NPSR1 (neuropeptide S receptor 1)
- TP53 (tumor protein p53)

Gene list: cinnarizine TTD 00007193
